microRNA set: RP5-1042I8.7
Species: Homo sapiens
Database: miEAA, NPInter mature

microRNAs (1):
- hsa-miR-106a-3p
